GO term: photoreceptor disc membrane
Species: Xenopus laevis
Database: Gene Ontology annotations
Description: Stack of disc membranes located inside a photoreceptor outer segment, and containing densely packed molecules of photoreceptor proteins that traverse the lipid bilayer. Disc membranes arise as evaginations of the ciliary membrane during the development of the outer segment and may or may not remain contiguous with the ciliary membrane.
Identifier: GO:0097381
Parent terms: is a organelle membrane; part of photoreceptor outer segment
Aspect: cellular component
Evidence codes: ISS sequence or structural similarity

Genes annotated directly (1):
- rho.2.L (rhodopsin, gene 2 L homeolog): located in, ISS
